Phenotype: Spinal arachnoid cyst
Species: Homo sapiens
Database: Human Phenotype Ontology gene annotations
Description: Presence of arachnoid cysts of the spinal canal extradurally in the epidural space.
Identifier: HP:0009745
Synonyms: Epidural arachnoid cysts of the spinal canal
Parent terms: is a Abnormal spinal meningeal morphology; is a Arachnoid cyst

Genes with this phenotype in their diseases (1):
- FOXC2 (forkhead box C2): Lymphedema-distichiasis syndrome (ORPHA:33001, occasional)
